# NCI-H2803

Organism: Homo sapiens
Source: Harmonizome dataset Klijn et al., Nat. Biotechnol., 2015 Cell Line Gene CNV Profiles
Set type: cell line
Association: gene-cell line associations by copy number variation of gene across cell lines
Measurement: copy number variation by microarray

cell line derived from lung (Klijn et al., Nat. Biotechnol., 2015)

High copy number (1363):
FAM25HP, ANTXRL, RNU1-2, ESPNP, MST1L, FAM231C, RNU1-4, MIR3675, SNX6, RNU1-28P, RNU1-27P, EAPP, NPAS3, CFL2, BAZ1A, NFKBIA, PRORP, PPP2R3C, FAM177A1, SRP54, IGBP1P1, SRP54-AS1, PSMA6, AKAP6, CROCC,
SHLD2P3, LINC00989, CFAP299, NAA11, GK2, BMP3, LINC01088, FGF5, LOC100130700, PRKG2, BMP2K, PAQR3, MIR5096, MIR3687-1, MIR3648-1, TEKT4P2, CCL3L3, TBC1D3B, LOC146481, EGLN3, AMY1A, ANTXR2, PCAT4, RASGEF1B, AMY2A,
LOC283914, GLRA3, PRDM8, SPTSSA, ADAM29, MRPL1, FRG2, FBXO8, CEP44, CACNA2D3, ESRG, DUX4L7, DUX4L6, DUX4L5, DUX4L4, DUX4L3, DUX4L2, DUX4L8, DUX4L1, LOC100506107, DOCK3, GLT8D1, SNORD19, SNORD69, GNL3,
SNORD19B, SPCS1, TLL1, PBRM1, HPGD, SAP30, CNOT6L, HMGB2, CACNA2D3-AS1, NUP54, USO1, NEK4, GPM6A, SCARB2, G3BP2, SCRG1, LOC100506122, SDAD1, CXCL9, CXCL10, CDKL2, GALNTL6, RCHY1, CCDC158, NAAA,
THAP6, LOC441025, STBD1, MIR4276, GALNT7, SHROOM3, HAND2, MIR548T, LINC01094, ART3, LINC00290, ODAPH, LOC100506253, HAND2-AS1, CXCL11, CSN2, CCNG2, MIR1269A, ANXA3, HSP90AA6P, MIR548AH, MIR4450, SPOCK3, FRG1, STATH,
PPEF2, CSN1S1, CCNI, VEGFC, FRAS1, SULT1B1, DCK, ITIH3, FAM47E-STBD1, WNT5A, TASOR, UBA6, HTN3, PRR27, MIR4787, SULT1E1, NEK1, ITIH1, ADGRL3, WDR17, UQCC5, EPHA5-AS1, HTN1, LINC01098, LOC339975,
CSN1S2AP, IQCF6, IQCF4P, IQCF5, IQCF2, IQCF3, CSN1S2BP, SMARCC1, GRM2, TEX264, MOB1B, STIMATE-MUSTN1, STIMATE, PARM1, LOC100507388, CCDC66, EPHA5, FAM47E, TRIML1, GPR62, BTC, PHF7, BAP1, PCBP4, ABHD14B,
LRTM1, FHIT, UBA6-DT, GNRHR, PDLIM3, NT5DC2, NEIL3, ADAMTS3, DNAH1, CACNA1D, ACTR8, SELENOK, MIR135A1, WDR82, MIRLET7G, GLYCTK, LINC01060, ERC2, DDX60, PARP3, KIF9-AS1, SEPTIN11, NAF1, TKTL2, TMA16,
SH3RF1, NPY1R, CHDH, LOC100131826, IQCF1, ITIH4, MUSTN1, ARHGEF3, CXCL13, CSN3, FDCSP, CCDC110, ODAM, ABHD14A, SLC4A4, SPATA4, HPF1, UGT2B4, STAB1, RAD54L2, CFAP96, ERC2-IT1, SFMBT1, MIR3938, CENPU,
TRIML2, SORBS2, SOWAHB, SEMA3G, TNNC1, ABHD14A-ACY1, UFSP2, ANKRD37, APEH, RRP9, ZFP42, DCAF1, ACY1, RBM6, IL17RB, RPL29, ANXA10, ASB5, LRP2BP, AADAT, ALAS1, TLR9, TWF2, SETD2, LINC00696,
CLCN3, DUSP7, CSPG5, FSTL5, NRADDP, NPY5R, FAT1, STAP1, PPM1M, NBEAL2, AGA, LOC100506272, UGT2A1, PRIMPOL, ENAM, MIR4454, DHX30, MARCHF1, RBM15B, MANF, NISCH, TENM3, UGT2A3, UGT2A2, JCHAIN,
RUFY3, UTP3, GRSF1, AMIGO3, ANP32CP, RNF123, MST1, STOX2, TMPRSS11D, LOC100506085, CCDC12, NPFFR2, UGT2B10, CASP3, MIR1226, POC1A, SMIM31, HCG4B, AMTN, MUC7, DDX60L, ZNF589, ELP6, SPCS3, QRICH1,
RBM5, ZMAT4, BSN, TOPAZ1, RBM5-AS1, MAP4, GC, TCAIM, KLKB1, MON1A, RFT1, F11-AS1, SCAP, F11, ARF4, GK3, SHISA5, PDE12, SNX25, ZNF35, KIAA1143, KIF15, ZNF501, ZNF502, PALLD,
TMPRSS11A, IL17RD, PTPN23, HSP90AA4P, GMPPB, ACSL1, TECRL, PRSS42P, PRSS46P, PRSS45P, DNAH12, CENPC, KLHL18, MST1R, MTNR1A, LOC401134, WWC2, RHOA, KLHL2, TMEM89, GPX1, ZNF197, ZMYND10, MSMO1, MIR711,
COL7A1, UQCRC1, UCN2, IP6K2, MFAP3L, FAM149A, MIR4443, CAMP, CDHR4, MIR578, PRSS50, PFKFB4, MIR548AG1, CIBAR1P2, WWC2-AS2, APPL1, KIF9, DAG1, CBR4, MGC45800, MIR138-1, TRAPPC11, SLED1, FLJ38576, C3orf62,
STGC3, MIR4271, LIMD1, AREG, CPE, IP6K1, APELA, P4HTM, BSN-DT, TREX1, INKA1, MIR5193, NICN1, AMT, TCTA, SLC26A6, DENND6A, TKT, UBA7, PTH1R, TRAIP, TMEM192, NME6, ATRIP, USP4,
TRIM60, TMPRSS11GP, TMIE, ARIH2, ASB14, SLMAP, TGM4, CAMKV, CYB561D2, AMBN, ZKSCAN7, ARIH2OS, HYAL1, QARS, NPRL2, TMEM42, MIR564, OPRPN, RASSF1, DALRD3, WDR6, MIR425, NDUFAF3, MIR191, IMPDH2,
TMPRSS11F, USP19, ZDHHC3, SPINK8, HYAL2, UGT2B28, CYP4V2, PRKAR2A, SLC6A20, TUSC2, TMEM115, NCKIPSD, MIR4793, CELSR3, ZNF660, LAMB2, SEMA3F-AS1, MIR2115, LOC731424, C3orf18, HEMK1, DNASE1L3, SPATA12, IHO1, SLC25A20,
ENPP6, TLR3, CABS1, ABHD6, ARHGEF3-AS1, SMR3B, SMR3A, CISH, ANKRD17, LOC550113, SYT14P1, PRKAR2A-AS1, FLNB, MAPKAPK3, YTHDC1, MYL3, LIMD1-AS1, UGT2B7, EXOSC7, TMPRSS11B, SACM1L, TMA7, CFAP97, MIR1305, FTLP10,
ANO10, SEMA3B, LSMEM2, NAA80, HYAL3, IFRD2, LARS2-AS1, ZNF852, ZNF445, FBXW12, FYCO1, LINC01093, CACNA2D2, MIR4455, ABHD5, C3orf86P, LOC100506319, CXCR6, UGT2B11, DCP1A, MIR3945, LOC728040, CCR3, GNAI2, TMPRSS11BNL,
ALS2CL, CDKN2AIP, CLDN22, CRIPTO, RWDD4, CDC25A, CCR9, SLC38A3, GNAT1, LAMB2P1, CCR1, LZTFL1, PLXNB1, CCDC51, FLNB-AS1, EPGN, DCTD, LARS2, LRRC2, SEMA3F, LOC100132146, IRF2, HESX1, TRIM61, RAPGEF2,
RPP14, CFAP20DC, CXCL2, CCRL2, FAM218A, CCR2, CCR5, AFM, ALB, MIR566, SNRK, ULK4, LTF, RTP3, SNRK-AS1, CCDC71, KLHDC8B, CIMIP7, LOC389247, EREG, ING2, RASSF6, COX18, PRKCD, SLC25A4,
CLDN24, PXK, LOC391722, AFP, PPBPP2, CXCL3, CLEC3B, CXCL5, TMPRSS11E, MTHFD2L, LOC728175, TP53, ACOX2, RPL29P2, TOP2B, EFNB3, HELT, XCR1, NGLY1, DNAH2, UGT2B15, FRG2C, PDHB, LCORL, LOC285299,
AZI2, TMEM88, KDM6B, NAA38, CMC1, PPBP, OXSM, FLJ20518, DUX5, DUX3, NCAPG, WRAP53, LOC284023, CDCP1, LINC00692, LINC00960, TMEM158, KCTD6, MIR4442, CXCL1, PF4, SCARNA21, PTPRG, VENTXP7, CHD3,
CYB5D1, PF4V1, GASK1A, TRAK1, RPL36P20, ZCWPW2, CTNNB1, KCNAB3, ATP1B2, POMGNT2, CXCL6, MIR4273, TRAPPC1, GEMIN2P2, ROBO1, MYRIP, CYP8B1, SLC4A7, CTBP1-DT, CD68, MPDU1, FAM184B, FXR2, SOX15, ZNF717,
POLR2A, MOBP, CCDC13, CCDC13-AS1, ROBO2, KRABD1-AS1, KRABD1, LOC100130872, ZNF662, MYH2, SNORA6, SNORA62, RPSA, SAT2, SHBG, FAM107A, KCNH8, THRB-AS1, ZBTB47, PTPRG-AS1, CCK, MAEA, MYH1, LYZL4, SNORA67,
SENP3, CTBP1, LOC100133461, KLHL40, CXCL8, NKTR, LDB2, SS18L2, HHATL, SNORD10, SNORA48, EIF4A1, SENP3-EIF4A1, SEC22C, GLOD4, TSG1, CEP15, ZNF385D, CTBP1-AS, DCAF16, MIR378D1, ACKR2, TNFSF13, ZDHHC18, DBIL5P,
PIGV, RBMS3, MIR4791, HIGD1A, SATB1, MIR4275, CMTM6, SLC9A1, MIR3923, CHRNB1, TNFSF12-TNFSF13, BAGE, TMEM102, TNFSF12, SFN, GPN2, ZBTB4, GEMIN4, MYH4, MIR4792, SLIT2-IT1, ZNF620, ZNF619, RPL14, ARID1A,
MED28, ZNF621, SLC35G6, SLC25A38, NEK10, FGF11, MYH8, ZBED11, LINC00693, AFAP1-AS1, BAGE4, BAGE5, BAGE2, BAGE3, EIF1B-AS1, EIF1B, LINC01085, C4orf50, CSRNP1, TTC21A, CNTN3, PITPNA, RARB, FGFBP1, ENTPD3,
ENTPD3-AS1, DYNC1LI1, BST1, CNTROB, XIRP1, CRMP1, EPHA7, APRG1, MYO1C, TLCD3A, USP17L30, LOC100288392, USP17L21, USP17L28, USP17L22, USP17L20, LOC650293, USP17L5, USP17L29, USP17L26, USP17L27, USP17L24, USP17L25, HMX1, USP17L19,
USP17L17, USP17L15, USP17L13, USP17L12, USP17L11, USP17L10, USP17L18, FAM90A26, USP17L9P, USP17L6P, GPATCH3, CD38, LAP3, GABRG1, FBXL5, FGFBP2, TMEM220, ID2B, LOC100130503, DSTNP4, RPL15, NKIRAS1, GORASP1, NR1D2, FEZF2,
ADPRM, MRM3, SCO1, LOC100652807, LOC391636, MAGOH2P, MYH3, GOLGA4, TADA2B, GRPEL1, RAB28, PITPNA-AS1, MIR128-2, SPEM1, SPEM2, ARPP21, NKX3-2, LINC01097, CC2D2A, TBC1D14, LOC100505912, UBE2E2, LINC01096, TAPT1-AS1, SLIT2,
WDR48, NR0B2, TRNP1, OSTCP2, KDF1, TENT5B, STT3B, UBE2E1, WFS1, VIPR1, LINC00691, NUDC, CPEB2, EPM2AIP1, EBLN2, MLH1, SCARNA1, ACVR2B, HSP90AB2P, ARL9, CX3CR1, UVSSA, CCR8, EXOG, OSBPL10-AS1,
ITGA9, PROM1, LOC100129931, CFAP184, DRD5, RGS12, JAKMIP1, ACOX3, SNTN, SLC2A9, AFAP1, HGFAC, INPP5K, TAPT1, NLGN2, ADGRA3, SRP72, CLRN2, CPEB2-DT, QDPR, TRMT44, THRB, KCNIP4, UBE2E2-DT, CPZ,
PPP1R8, EVC, LRRC3B, PPP4R2, CEP135, GBA3, MYD88, C3orf49, WDTC1, MIR218-1, LOC285484, SGO1, SGO1-AS1, MIR1324, LRPAP1, INSYN2A, TGFBR2, MIR26A1, PPAT, PAICS, STAC, GADL1, DOK7, TAFA1, TMED11P,
FLJ35816, SPON2, RPA2, COX7B2, PSAPL1, CNOT10, ZNF595, BOD1L1, SUCLG2, FBXL2, THEMIS2, AASDH, FCN3, GXYLT2, EVC2, GPR78, KAT2B, CTDSPL, MYH10, MIR5091, CMTM7, OXSR1, GAK, ACAA1, ZNF518B,
EOMES, THOC7, ATXN7, MIR548I2, STX8, ZNF718, LINC00698, SLC34A2, PPP2R2C, UBP1, ACVR2B-AS1, EFHB, ADRA2C, LRRFIP2, FAM3D, CADPS, GRIK2, LOC389199, TIMM22, SPMAP2L, WDR1, SMPDL3B, RNF212, CNKSR1, CATSPER4,
ZNF593, FIP1L1, TMEM175, LINC00955, STIM2, PP2D1, MIR3138, ZNF876P, MAP3K6, STK32B, CD164L2, FAM86EP, PNLIPRP3, TBC1D19, VILL, PLCD1, CLNK, TMEM238L, VPS53, MSANTD1, HOPX, KIAA0232, KCNIP4-IT1, ZNF732, GABRA2,
KBTBD8, NTN1, CCDC42, RILP, MIR3135A, LINC01587, SCFD2, HTT, MFSD6L, SCN11A, DGKQ, CCDC149, SEL1L3, XKR8, FAM76A, SYNPR, CTC1, STX12, MIR2113, ERVMER34-1, SPINK2, SYNPR-AS1, C1QTNF7, CRACD, YPLR6490,
SYTL1, LINC00324, SCN5A, EXOC1, LOC339862, SMIM20, SGTA, MIR571, DHX15, MIR573, ATRNL1, GBE1, AURKB, MIR4643, MYH13, ZNF141, MIR4274, SLC22A13, PDZRN3, NOP14-AS1, RAB5A, PRPF8, FAM110D, SLC75A1, DLEC1,
SLC25A26, SLC39A3, SCN10A, NOP14, CMTM8, MIR4798, SLC43A2, PFAS, NDEL1, DCLK3, FLJ36777, SORCS2, SCARF1, TRANK1, LINC01618, TRIM71, CPLX1, PIGG, PIK3R5, MIR572, LRIG1, LINC02027, ABCA11P, ZNF721, IDUA,
SLC26A1, FGFRL1, GRK4, TMEM256, GPR3, SHQ1, LOC100129917, BORCS6, MIR95, SLC22A14, MIR4521, CCKAR, LOC100508226, ARAP2, RHD, GABRA4, MIR1976, ABLIM2, PCGF3, STX18-AS1, WSCD1, PIK3R6, THOP1, PCDH7, HTT-AS,
LOC100130876, PDE6B, XYLB, PIRT, GAS7, OSBPL10, TMEM256-PLSCR3, RCVRN, PPARGC1A, CLASP2, SPDYE4, CEP85, LOC644145, NSD2, HTRA3, PSMD6, PSMD6-AS2, MIR4449, SNORA26, DANCR, LOC728392, ANAPC4, ZNF860, NXN, ATP5ME,
REST, MYL5, MAGI1, IGFBP7, IFI6, IGFBP7-AS1, PACRGL, LIAT1, RPS6KA1, SEPSECS-DT, GUCY2D, PTAFR, SOD3, TMEM107, CFAP52, CRTAP, MMS22L, TMEM222, DIRAS1, PDIK1L, HMGN2, DOCK1, PLSCR3, SLC49A3, RNU6-48P,
LOC644961, SLC30A9, SEPSECS, DNAH9, DCAF4L1, WASF2, SUSD5, PI4K2B, MAGI1-AS1, ENTPD1-AS1, CRIPAK, SORCS1, TMPPE, GPD1L, DNAJC8, OPALIN, RNF222, SH3BGRL3, RANGRF, ADD1, TMPRSS9, LOC93622, RPL13AP5, LGI2, RAB11FIP2,
SLC25A35, LOC100507054, CCR4, USP43, CCNJ, MIR3157, ZNF518A, CRK, MAGI1-IT1, RBPJ, ATP5IF1, NOA1, POLR2B, UBXN11, RPL26, ELAC2, USP46-DT, USP46, KRABD2, STX18, SH3TC1, ZBTB49, BEND4, NSG1, DHDDS,
MIR3183, LCOR, EXOC6, MACO1, PDCL2, TIMM13, TMEM33, TCTN3, KCTD8, SELENON, CC2D2B, ZCCHC4, RASL11B, ENTPD1, CYP26C1, SCARNA22, SRD5A3-AS1, TMEM165, ATCAY, MXD4, MIR4800, HAUS3, MIR607, CLOCK, SHISA6,
GRXCR1, PNLIP, SNORD118, CASC2, LIN28A, DPH1, LETM1, LOC100506486, CHST15, MAN2B2, CYTL1, PIK3AP1, CFAP99, ANKFY1, PER1, FAM53A, VAMP2, LYAR, TNK1, SLC30A2, DNTT, MANEA, GLP2R, MIR5688, RYBP,
HS3ST1, CACTIN, RHCE, EXTL1, RCC1, TMEM128, SNORA73B, GLB1, TM9SF3, GIPC3, TBXA2R, ASCC3, ZBTB40, PGM2, TCERG1L, PRDM16, TRIM63, CACTIN-AS1, ATP8A1, SHISA3, MIR637, DAPK3, LMNB2, ADAMTS9-AS2, ZFYVE28,
NMRK2, DOT1L, AIPL1, GNPDA2, GUF1, TLL2, MIR4251, ARRB2, OTOP1, RTN4RL1, DCUN1D4, LDLRAP1, SERPINF2, MAP2K4, RSRP1, MSX1, LOC646471, MTFR1L, FAM193A, FUT9, SYF2, PHACTR4, YIPF7, HSPG2, HMG20B,
ZNF18, BLNK, NELFA, MIR943, LRRC66, CCDC172, PGCKA1, ZFR2, ALOX15B, MIR324, CADM2, GRID1-AS1, SH3BP2, TLCD2, SGCB, SPATA18, MIR744, PHF23, DVL2, CLDN7, TNIP2, ELP5, CTDNEP1, GABARAP, CD52,
SPPL2B, LOC100128288, MAP2K2, SRD5A3, DLG4, SNORA73A, GPR27, SNHG3, DTHD1, MRFAP1, PLK5, ACADVL, FOXP1, PDCD6IP, EFNA2, RNF4, N4BP2, SNORD37, EEF2, PIP5K1C, LOC100506827, FAM204A, ABR, TMEM50A, ADAMTS9,
EIF1AY, MIR3136, ODF4, TTTY10, PAFAH2, LOC344967, IKZF5, TMF1, PPARG, RAP1GAP2, TMEM43, OVCA2, RPS4Y2, APC2, DAZAP1, RPS15, CIRBP, CIRBP-AS1, FAM174C, NMU, GABRB1, LOC652119, DUX1, MIR3134, AP3D1,
PROK2, SESN2, POLN, PCSK4, REEP6, ADAMTSL5, C19orf25, RELL1, C10orf88, PSTK, PELP1, ATP5F1D, MIDN, EIF4E3, LINC00877, LOC100508631, TBC1D32, LRP1B, IZUMO4, MIR4272, DEFB131A, CBARP, PLEKHJ1, MIR1227, FZR1,
EPHA8, ASPNAT, NLRP1, PDS5A, PRICKLE2-AS1, MFSD12, EYA3, LINC00670, MIR22HG, MIR22, LINC00994, SPCS2P4, TEKTIP1

Low copy number (257):
CUX1, RYK, MIR3682, GPR75, GPR75-ASB3, MROH9, NACC2, RPL23AP32, QSOX2, INPP5E, PMPCA, SEC16A, MIR4479, FBXW5, EDF1, TRAF2, MIR4292, ASB3, RABL6, PSME4, CHAC2, ERLEC1, MIR4669, CCDC183-AS1, LOC100129999,
VAMP4, TMEM250, MIR199A2, ENTR1, CCDC183, TMEM141, LOC100505991, MIR214, DNM3OS, MIR3120, USP37, PRRC2C, CNOT9, MYMK, TUBA1A, FMO3, CCDC140, OR1J1, FMO1, FMO6P, FMO2, GRIN1, MIR1295A, MIR1295B, MAN1B1,
MAN1B1-DT, DPP7, TNFSF4, TNFSF18, SLC9C2, SLC2A6, LCN10, LHX3, RBSG2, NRARP, C8G, AJM1, MAMDC4, PHPT1, TMPRSS12, UAP1L1, ATF1, TOR4A, ANAPC2, SAPCD2, LINC02908, FUT7, NPDC1, LCN12, SNORA17A,
SENP8, LOC100128593, LCN6, LCN8, LCN15, ENTPD2, LCNL1, CLIC3, PTGDS, ABCA2, PAXX, SSNA1, CCNT1, LRRC26, TMEM210, MIR3621, NSMF, TMT1A, SNHG7, C9orf163, KANSL2, SNORA17B, CACFD1, LRRC49, DNM3,
ADAMTS13, MIR181B2, MIR181A2, MIR181A2HG, ESP33, TPRN, ENTPD8, THAP10, EXD3, CIMIP2A, SLC34A3, STPG3-AS1, TUBB4B, STPG3, NELFB, ANKRD45, NDOR1, DKFZP434A062, LOC730159, KLHL20, RNF208, RNF224, CYSRT1, LOC100130547, TMEM203,
NOXA1, SNORA2B, SNORD47, SNORD81, SNORD80, SNORD79, GAS5-AS1, ZBTB37, GAS5, SNORD44, SNORD77, SNORD74, SNORD75, SNORD78, SNORD76, DARS2, LOC440934, LIMA1, CENPL, DIP2B, DIPK1B, AGPAT2, LINC01451, GPSM1, EGFL7,
MIR126, PLEC, MIR661, MACROD2-AS1, TFCP2, OR8S1, MIR1293, TCERG1, FAM186A, MIR1291, SNORA2A, SNORA2C, LALBA, CARD9, OR1L8, SNAPC4, DNLZ, MIR4674, ACSL3, ZNF658B, SPATA31A5, RC3H1, SGPP2, SERPINC1, LARP4,
MRPS14, FARSB, CACYBP, PPP2R2B-IT1, NOTCH1, KCNT1, OR1B1, RABGAP1L, EPHA4, ZNF658, ITGA4, FAM74A3, SPATA31A3, MOGAT1, SETX, LARS1, SCN8A, RBM27, FKBP15, PAX3, ZNF883, MIR4673, MEGF9, NUP214, LOC100130579,
MIR5692A2, MIR5692A1, MIR5692C2, RABEPK, HSPA5, MIR5702, STRBP, NYAP2, MIR600HG, MIR600, ARIH1, CIPC, SNORA53, HIGD2B, MIR630, GOLGA6B, LOC646670, PARP10, HAS2-AS1, TMEM65, MRPL13, HAS2, OR1Q1, MTBP, PPP6C,
MYO9A, GPR52, PBX3, SNORA70C, SCAI, LOC646736, TM4SF20, FMO4, GAPVD1, SLC31A1, RABGAP1, IRS1, TXNDC8, RHBDD1, IKBIP, LOC729770, ZNF462, COL4A4, UBE2W, TXN, MRPL44, TMEM245, ZKSCAN1, MIR32, COL4A3,
ZBTB6, ZBTB26, GPR21, CTNNAL1, PGM5-AS1, CHCHD4P2, STK32A
